Organism: Homo sapiens
Source: Harmonizome
Gene-disease associations curated from genetic association studies

PTGS2 (diabetes complications; diabetes mellitus, type 2; disease cluster belonging to disease group metabolic (Genetic Association Database))
KIT, PDGFRA, TP53 (gastrointestinal stromal tumors; neoplasm recurrence, local; disease cluster belonging to disease group unknown (Genetic Association Database))
ACE (complication, cardiovascular pregnancy; hypertension; pregnancy complications, cardiovascular; proteinuria; disease cluster belonging to disease group cardiovascular (Genetic Association Database))
EGF (carcinoma, hepatocellular; lcc - liver cell carcinoma; liver cirrhosis; liver neoplasms; disease cluster belonging to disease group cancer (Genetic Association Database))
KCNE1, KCNQ1, SCN5A (arrhythmias, cardiac; myocardial infarction; disease cluster belonging to disease group cardiovascular (Genetic Association Database))
IL6 (hiv infections; hiv-associated lipodystrophy syndrome; disease cluster belonging to disease group infection (Genetic Association Database))
CFTR (body weight; cystic fibrosis; disease cluster belonging to disease group unknown (Genetic Association Database))
IL17F (dermatitis, atopic; psoriasis; disease cluster belonging to disease group immune (Genetic Association Database))
JAK2 (leukemia, myelogenous, chronic, bcr-abl positive; myelodysplastic syndromes; myeloproliferative disorders; polycythemia vera; precursor cell lymphoblastic leukemia-lymphoma; thrombocythemia, essential; disease cluster belonging to disease group cancer (Genetic Association Database))
PPARA (hyperglycemia; metabolic syndrome x; disease cluster belonging to disease group metabolic (Genetic Association Database))
DGAT1 (body mass; cholesterol, hdl; blood pressure; disease cluster belonging to disease group metabolic (Genetic Association Database))
PON1 (increased serum glucose concentrations; disease cluster belonging to disease group metabolic (Genetic Association Database))
F5 (activated protein c resistance; multiple myeloma; thrombophilia; venous thrombosis; disease cluster belonging to disease group cardiovascular (Genetic Association Database))
MTHFR (hyperhomocysteinemia; thrombophilia; disease cluster belonging to disease group metabolic (Genetic Association Database))
CXCL12 (scleroderma, systemic; skin ulcer; disease cluster belonging to disease group immune (Genetic Association Database))
RENBP (renin binding protein; disease cluster belonging to disease group other (Genetic Association Database))
HLA-A, HLA-B, HLA-DPB1, HLA-DQB1, HLA-DRB1, VDR (hiv infections; tuberculosis, pulmonary; disease cluster belonging to disease group infection (Genetic Association Database))
NOS3 (endothelial nitric oxide activity; disease cluster belonging to disease group other (Genetic Association Database))
MC4R (body weight; fatty liver; weight loss; disease cluster belonging to disease group metabolic (Genetic Association Database))
AGTR1, APOE, MTHFR (apoplexy; brain ischemia; hypertension; stroke; disease cluster belonging to disease group cardiovascular (Genetic Association Database))
FGB, SERPINE1 (fibrinogen; factor vii; plasminogen activator inhibitor-1; disease cluster belonging to disease group metabolic (Genetic Association Database))
F2, F5, MTHFR (abruptio placentae; fetal growth retardation; pregnancy complications, hematologic; thrombophilia; disease cluster belonging to disease group reproduction (Genetic Association Database))
MPO (helicobacter pylori infection; gastritis, helicobacter pylori-induced; disease cluster belonging to disease group infection (Genetic Association Database))
APOE (coronary stenosis; hypertrophy, left ventricular; sclerosis; disease cluster belonging to disease group cardiovascular (Genetic Association Database))
TGFBR2 (pancreaticobiliary maljunction-associated biliary tract tumors; disease cluster belonging to disease group cancer (Genetic Association Database))
EXOC3L4, HNF1A, RORA (gamma glutamyltransferase; disease cluster belonging to disease group metabolic (Genetic Association Database))
CLCN1, SCN4A (myotonia congenita; OMIM mapping confirmed by DO. [SN]. (Human Disease Ontology, DOID_2106))
TP53 (cancer predisposition and susceptibility; disease cluster belonging to disease group cancer (Genetic Association Database))
TP53 (chromosome aberrations; chromosome abnormality; neoplasms; disease cluster belonging to disease group cancer (Genetic Association Database))
F5 (leg injuries; pulmonary embolism; pulmonary embolisms; venous thromboembolism; venous thrombosis; disease cluster belonging to disease group unknown (Genetic Association Database))

Collection: GAD Gene-Disease Associations
